microRNA set: FAM20C
Species: Homo sapiens
Database: miEAA, miRTarBase mature

microRNAs (1):
- hsa-miR-92a-3p
